Organism: Homo sapiens
Source: Human Phenotype Ontology gene annotations

Genes with this phenotype in their diseases (21):
- BAG3 (BAG cochaperone 3): Charcot-Marie-Tooth disease axonal type 2JJ (OMIM:621095, 6/7); autosomal dominant distal hereditary motor neuronopathy 15 (OMIM:621094, 5/7)
- FDXR (ferredoxin reductase): multiple mitochondrial dysfunctions syndrome 9B (OMIM:620887, 1/1)
- ALS2 (alsin Rho guanine nucleotide exchange factor ALS2): juvenile primary lateral sclerosis (OMIM:606353, 1/3)
- EMILIN1 (elastin microfibril interfacer 1): neuronopathy, distal hereditary motor, autosomal dominant 10 (OMIM:620080, 4/4)
- BSCL2 (BSCL2 lipid droplet biogenesis associated, seipin): neuronopathy, distal hereditary motor, type 5C (OMIM:619112, 3/3)
- VAMP1 (vesicle associated membrane protein 1): myasthenic syndrome, congenital, 25, presynaptic (OMIM:618323, 1/1)
- COX18 (cytochrome c oxidase assembly factor COX18): Charcot-Marie-tooth disease axonal type 2MM (OMIM:621488, 8/8)
- DNAJB6 (DnaJ heat shock protein family (Hsp40) member B6): autosomal dominant limb-girdle muscular dystrophy type 1D (DNAJB6) (OMIM:603511, 2/2)
- SYT2 (synaptotagmin 2): congenital myasthenic syndrome 7 (OMIM:616040, 8/9)
- TBCK (TBC1 domain containing kinase): hypotonia, infantile, with psychomotor retardation and characteristic facies 3 (OMIM:616900, 3/7)
- CADM3 (cell adhesion molecule 3): Charcot-Marie-Tooth disease, axonal, type 2FF (OMIM:619519, 1/1)
- PMP2 (peripheral myelin protein 2): Charcot-Marie-Tooth disease, demyelinating, type 1G (OMIM:618279, 1/1)
- SPTAN1 (spectrin alpha, non-erythrocytic 1): neuronopathy, distal hereditary motor, autosomal dominant 11 (OMIM:620528, 1/1)
- UBA1 (ubiquitin like modifier activating enzyme 1): infantile-onset X-linked spinal muscular atrophy (OMIM:301830, 1/1)
- UQCRC1 (ubiquinol-cytochrome c reductase core protein 1): parkinsonism with polyneuropathy (OMIM:619279, 5/5)
- UNC13A (unc-13 homolog A): neurodevelopmental disorder with hypotonia, epilepsy, and absent speech (OMIM:621455, 1/1)
- SETX (senataxin): amyotrophic lateral sclerosis type 4 (OMIM:602433)
- KARS1 (lysyl-tRNA synthetase 1): Charcot-Marie-Tooth disease recessive intermediate B (OMIM:613641, 1/1)
- SIGMAR1 (sigma receptor chaperone 1): autosomal recessive distal spinal muscular atrophy 2 (OMIM:605726, 1/1)
- RAB7A (RAB7A, member RAS oncogene family): Charcot-Marie-Tooth disease type 2B (OMIM:600882, 1/1)
- DARS2 (aspartyl-tRNA synthetase 2, mitochondrial): Charcot-Marie-tooth disease axonal type 2LL (OMIM:621485, 5/5)

Phenotype: Decreased compound muscle action potential amplitude
Reduced level of the compound muscle action potential (CMAP), which is recorded following electrical stimulation of a nerve from surface electrodes overlying a muscle supplied by that nerve.
Identifier: HP:0033383
Synonyms: Decreased CMAP amplitude
Parent terms: is a Abnormal peripheral action potential amplitude
